# ornithine decarboxylase inhibitor activity

Organism: Canis lupus familiaris
Source: Gene Ontology annotations
Aspect: molecular function
Evidence codes: IBA biological aspect of ancestor; IEA electronic annotation

Binds to and stops, prevents or reduces the activity of ornithine decarboxylase.

Genes annotated directly (3):
- OAZ1 (ornithine decarboxylase antizyme 1): enables, IEA; IBA
- OAZ2 (ornithine decarboxylase antizyme 2): enables, IEA
- OAZ3 (ornithine decarboxylase antizyme 3): enables, IEA; IBA

Identifier: GO:0008073
Parent terms: is a enzyme inhibitor activity; is a ornithine decarboxylase regulator activity
